Organism: Saccharomyces cerevisiae S288C
Source: Gene Ontology annotations
Aspect: biological process
Evidence codes: IBA biological aspect of ancestor; IDA direct assay; IEA electronic annotation

Genes annotated directly (1):
- STE20 (mitogen-activated protein kinase kinase kinase kinase STE20): involved in, IDA PMID:7608157

Genes annotated directly: involved in, IBA (4):
BCK1, CDC15, PBS2, STE7

Genes annotated directly: involved in, IEA (7):
AHK1, SLT2, SHO1, SMK1, MPS1, SPA2, SPH1

Further genes annotated to more specific terms (33):
- ADF1 (Adf1p)
- CDC24 (Rho family guanine nucleotide exchange factor CDC24)
- CDC37 (Hsp90 co-chaperone CDC37)
- FUS3 (mitogen-activated serine/threonine-protein kinase FUS3)
- FYV5 (Fyv5p)
- GET3 (guanine nucleotide exchange factor GET3)
- HOG1 (mitogen-activated protein kinase HOG1)
- KSS1 (mitogen-activated serine/threonine-protein kinase KSS1)
- MDG1 (Mdg1p)
- MF(ALPHA)1 (Mf(Alpha)1p)
- MF(ALPHA)2 (Mf(Alpha)2p)
- MFA1 (mating pheromone a)
- MFA2 (mating pheromone a)
- MKK1 (mitogen-activated protein kinase kinase MKK1)
- MKK2 (putative mitogen-activated protein kinase kinase MKK2)
- MSG5 (tyrosine/serine/threonine protein phosphatase MSG5)
- PKH1 (serine/threonine protein kinase PKH1)
- PKH2 (serine/threonine protein kinase PKH2)
- PKH3 (protein kinase PKH3)
- PTC1 (type 2C protein phosphatase PTC1)
- PTP2 (tyrosine protein phosphatase PTP2)
- PTP3 (tyrosine protein phosphatase PTP3)
- RGA1 (GTPase-activating protein RGA1)
- SCP160 (Scp160p)
- SDP1 (mitogen-activated protein kinase tyrosine protein phosphatase SDP1)
- SSK2 (mitogen-activated protein kinase kinase kinase SSK2)
- SSK22 (mitogen-activated protein kinase kinase kinase SSK22)
- STE11 (mitogen-activated protein kinase kinase kinase STE11)
- STE18 (Ste18p)
- STE2 (alpha-factor pheromone receptor STE2)
- STE3 (Ste3p)
- STE5 (Ste5p)
- STE50 (Ste50p)

GO term: MAPK cascade
An intracellular protein kinase cascade containing at least a MAP kinase (MAPK). It starts with the activation of a MAP3K, and the consecutive activation of a MPK2K and a MAPK. The cascade can also contain an additional tier: the upstream MAP4K. The kinases in each tier phosphorylate and activate the kinase in the downstream tier to transmit a signal within a cell.
Identifier: GO:0000165
Synonyms: MAP kinase cascade; MAP kinase kinase kinase cascade; MAPK signal transduction; MAPKKK cascade; mitogen-activated protein kinase cascade
Parent terms: is a intracellular signaling cassette
Child terms with annotated genes: p38MAPK cascade (6); stress-activated MAPK cascade (13); pheromone response MAPK cascade (24)
